# formin-nucleated actin cable assembly

Organism: Gallus gallus
Source: Gene Ontology annotations
Aspect: biological process
Evidence codes: IBA biological aspect of ancestor; IEA electronic annotation

The aggregation, arrangement and bonding together of a set of components to form a formin-nucleated actin cable. A formin-nucleated actin cable is an actin filament bundle that consists of short filaments organized into bundles of uniform polarity, and is nucleated by formins.

Genes annotated directly (4):
- FMN1 (formin 1): involved in, IBA
- FMN2 (formin 2): involved in, IBA; IEA
- SPIRE1 (spire type actin nucleation factor 1): involved in, IEA
- SPIRE2 (spire-type actin nucleation factor 2): involved in, IEA

Identifier: GO:0070649
Synonyms: formin-nucleated actin cable formation
Parent terms: is a parallel actin filament bundle assembly; is a formin-nucleated actin cable organization
